# ADRA1D

Organism: Homo sapiens
Source: Harmonizome dataset Pathway Commons Protein-Protein Interactions
Set type: interacting protein
Association: protein-protein associations from low-throughput or high-throughput protein-protein interaction data
Measurement: association by data aggregation

adrenoceptor alpha 1D. Alpha-1-adrenergic receptors (alpha-1-ARs) are members of the G protein-coupled receptor superfamily. They activate mitogenic responses and regulate growth and proliferation of many cells. There are 3 alpha-1-AR subtypes: alpha-1A, -1B and -1D, all of which signal through the Gq/11 family of G-proteins and different subtypes show different patterns of activation. This gene encodes alpha-1D-adrenergic receptor. Similar to alpha-1B-adrenergic receptor gene, this gene comprises 2 exons and a single intron that interrupts the coding region. [provided by RefSeq, Jul 2008] (NCBI Entrez Gene Database, 146)

Genes (17):
- GOPC (golgi associated PDZ and coiled-coil motif containing)
- LNX1 (ligand of numb-protein X 1)
- ELAVL1 (ELAV like RNA binding protein 1)
- SNTB2 (syntrophin beta 2)
- ERLIN1 (ER lipid raft associated 1)
- ADRA1A (adrenoceptor alpha 1A)
- SNTA1 (syntrophin alpha 1)
- UTRN (utrophin)
- ACTA2 (actin alpha 2, smooth muscle)
- FLNC (filamin C)
- DTNA (dystrobrevin alpha)
- AMFR (autocrine motility factor receptor)
- CKAP4 (cytoskeleton associated protein 4)
- NOS1 (nitric oxide synthase 1)
- SNTB1 (syntrophin beta 1)
- ERLIN2 (ER lipid raft associated 2)
- SNTG1 (syntrophin gamma 1)

Link: http://www.ncbi.nlm.nih.gov/gene/146
